oral cavity cancer
Homo sapiens, DISEASES (Jensen lab), experiments channel; confidence from 1 to 5

A gastrointestinal system cancer that is located in the oral cavity.

Identifier: DOID:8618
Synonyms: malignant neoplasm of floor of mouth
Parent terms: is a gastrointestinal system cancer; is a Mouth Neoplasms

Genes annotated directly: confidence 1, TIGA (25):
SLC6A3, CDKN2A, ADH1B, HLA-DQB2, HLA-DQA1, SUPT7L, ADH1C, HLA-DQA2, CCDC121, AIF1L, CLPTM1L, ADH7, HLA-DRB1, TERT, SPATA31H1, LAMC3, SLC6A18, ZNF512, CDKN2B, GPN1, ADH1A, DMRTA1, ADH6, NUP214, SLC4A1AP
